# monoatomic anion transport

Organism: Candida tropicalis MYA-3404
Source: Gene Ontology annotations
Aspect: biological process
Evidence codes: IEA electronic annotation

The directed movement of a monoatomic anion, into, out of or within a cell, or between cells, by means of some agent such as a transporter or pore. Monatomic anions (also called simple anions) are negatively charged ions consisting of exactly one atom.

Genes annotated directly (3):
- TOM40 (Tom40p): acts upstream of or within, IEA
- CTRG_04037 (uncharacterized protein): acts upstream of or within, IEA
- POR1 (porin): acts upstream of or within, IEA

Further genes annotated to more specific terms (4):
CTRG_02313 CTRG_02741 TRK1 GEF2

Identifier: GO:0006820
Parent terms: is a monoatomic ion transport
Child terms with annotated genes: chloride transport (4)
